amine transport
Macaca mulatta, Gene Ontology annotations

The directed movement of amines, including polyamines, organic compounds containing one or more amino groups, into, out of or within a cell, or between cells, by means of some agent such as a transporter or pore.

Identifier: GO:0015837
Parent terms: is a nitrogen compound transport
Child terms with annotated genes: aminergic neurotransmitter loading into synaptic vesicle (2); methylammonium transport (2); ethanolamine transport (2)
Aspect: biological process
Evidence codes: IEA electronic annotation

Genes annotated directly: involved in, IEA (6):
- SLC14A1 (solute carrier family 14 member 1)
- SLC14A2 (solute carrier family 14 member 2)
- SLC22A1 (solute carrier family 22 member 1)
- SLC22A2 (solute carrier family 22 member 2)
- SLC22A4 (solute carrier family 22 member 4)
- SLC22A5 (solute carrier family 22 member 5)

Further genes annotated to more specific terms (6):
SLC44A2 SLC18A1 RHAG SLC18A2 AQP8 SLC44A1
